# lipopeptide binding (GO:0071723)

Organism: Mus musculus
Source: miEAA, GO Annotations indirect mature

microRNAs (16):
- mmu-miR-466i-5p
- mmu-miR-466d-5p
- mmu-miR-377-3p
- mmu-miR-542-3p
- mmu-miR-669c-3p
- mmu-miR-466f-3p
- mmu-miR-124-3p
- mmu-miR-466q
- mmu-miR-467f
- mmu-miR-329-3p
- mmu-miR-466k
- mmu-miR-7017-5p
- mmu-miR-466l-5p
- mmu-miR-362-3p
- mmu-miR-3100-3p
- mmu-miR-5627-5p
